# pH-gated chloride channel activity

Organism: Drosophila melanogaster
Source: Gene Ontology annotations
Aspect: molecular function
Evidence codes: IDA direct assay

A gated channel activity that enables the transmembrane transfer of a chloride ion by a channel that opens in response to a change in pH.

Genes annotated directly (5):
- alka (alkaliphile): enables, IDA (part of detection of chemical stimulus involved in sensory perception of taste; occurs in plasma membrane) PMID:36941450; IDA PMID:42020386
- CG6927 (uncharacterized protein): enables, IDA PMID:31097722
- pHCl-1 (pH-sensitive chloride channel 1): enables, IDA PMID:15713676
- pHCl-2 (pH-sensitive chloride channel 2): enables, IDA PMID:27358471
- SecCl (Secretory chloride channel): enables, IDA PMID:31097722

Identifier: GO:0061797
Parent terms: is a chloride channel activity; is a ligand-gated monoatomic anion channel activity; is a pH-gated monoatomic ion channel activity
